Organism: Homo sapiens
Source: Gene Ontology annotations
Aspect: biological process
Evidence codes: IBA biological aspect of ancestor; IDA direct assay; IEA electronic annotation; IMP mutant phenotype; NAS non-traceable author statement; TAS traceable author statement

Genes annotated directly (3):
- SEPHS1 (selenophosphate synthetase 1): involved in, IDA PMID:7665581; IBA
- SEPHS2 (selenophosphate synthetase 2): involved in, IMP PMID:15534230; NAS PMID:8986768; TAS; IBA; 1 more
- SEPSECS (Sep (O-phosphoserine) tRNA:Sec (selenocysteine) tRNA synthase): involved in, NAS PMID:19608919

Shown not to apply (1):
- SEPHS1 : involved in, IMP PMID:15534230

Complexes and other annotated entities (1):
- SepSecS-tRNASec complex: involved in, NAS PMID:19608919

GO term: L-selenocysteine biosynthetic process
The chemical reactions and pathways resulting in the formation of L-selenocysteine, an essential component of glutathione peroxidase and some other proteins.
Identifier: GO:0016260
Synonyms: selenocysteine anabolism; selenocysteine biosynthesis; selenocysteine formation; selenocysteine synthesis
Parent terms: is a amino acid biosynthetic process; is a modified amino acid biosynthetic process; is a proteinogenic amino acid biosynthetic process
